# PSMB5 (proteasome 20S subunit beta 5)

Organism: Homo sapiens
Source: TFLink, small- and large-scale evidence

Targets (235):
MKNK2, GDNF, TUBB4B, H4C1, PPP1R15B, TUBA1C, SPTAN1, POLR2A, CSKMT, PIK3R3, S100A13, CCN1, PALM2AKAP2, GAPDH, RPL12, CEP95, SLC3A2, SRSF3, CFL1, H2AX, RPSA, GADD45A, PA2G4, RCC1, POLR2L,
EMP1, APTX, ANO10, ATF3, MCL1, CYCS, ZNFX1, MFSD11, NXF1, HNRNPA2B1, H1-4, SETD5, STC2, PPP1R10, RPS20, H1-2, SRSF7, FLNA, ASF1B, HSP90AA1, HEATR5A, DDX3X, CALM1, ANLN, FSCN1,
CDC25B, DUSP1, CDC25C, IER3, H2BC13, CLASP1, RPS2, AHNAK, FUS, H2AC7, EEF2, ID4, PPP1R15A, KHDC4, TSPAN4, TMEM138, NDUFS2, RPL10, H2AZ1, SLC1A5, KBTBD2, RPL28, RHOB, HSPA8, UBB,
S100A6, LDHA, CITED2, SLC9A1, HSPA1B, SLFN11, JPT1, RPL13A, KLF2, C6orf62, CCN2, HSPA1A, RBMX, ADAMTS4, H2AC12, RPS12, LGALS1, MPHOSPH9, NFKBIZ, H2AC11, IER5, H2BC17, RABGGTB, RPS28, TUFT1,
CHRNA1, H3-3A, MT1E, ACTB, IMPDH2, RPLP1, MAT2A, PTMA, TRIM25, IER5L, COL1A1, TUBA1B, CD44, ID1, CALR, PMAIP1, MRPL49, RPS9, HNRNPH1, PNP, H2BC21, STMN1, H2AC6, CALM3, RPS26,
CIRBP, WSB1, WDR1, ADAMTS1, TMSB4X, RND3, NABP1, DDIT4, MED29, FAM53C, RRM2, TMSB10, POLR3D, ARL4D, RSRP1, RPLP0, ACTG1, TPI1, RPL32, VASN, PHLDA2, CBX3, CCNL1, UBE2S, ARL15,
FTL, ALDOA, TPM1, TOB1, RPL10A, ATF4, LMNA, C11orf98, MRPS18B, DNAJA1, SERPINE1, DDX5, BTG2, SLC20A1, BRD2, GTF2B, ZFP36, CYB561A3, ZBTB37, TUBA1A, H2AC20, TRAF7, PRDX1, INTS6, RPS27,
AFF1, THBS1, ZCWPW1, H2BC12, MTRFR, LRSAM1, MYL6, ADM, SDC4, HNRNPAB, VAMP1, SRSF6, NDUFAF3, TAF4, RPL3, PKM, ABHD5, ARL6IP1, SLC38A2, H2BC4, UAP1, CKS2, CALM2, EEF1A1, SRSF2,
UBC, EIF1, FAU, FTH1, ID2, TOB2, VEGFA, ZFP36L2, PPP1R14B, DKK1, NPM1, MEPCE, TWIST1, PAF1, DYNC1H1, S100A1, ZBTB4, GEMIN6, PABPC1, TUBB3, JUNB, EIF4A2, SLC16A1, CEMIP2, TPM2,
PLK2, NUFIP2, SGK1, NDUFA7, H3C1, PPP1R3C, HSP90AB1, SLC2A3, SLC25A3, DALRD3
